Organism: Homo sapiens
Source: miEAA, NPInter mature

microRNAs (15):
- hsa-miR-503-3p
- hsa-miR-497-3p
- hsa-miR-210-3p
- hsa-miR-15b-5p
- hsa-miR-346
- hsa-miR-1909-3p
- hsa-miR-3126-3p
- hsa-miR-661
- hsa-miR-4326
- hsa-miR-195-3p
- hsa-miR-744-3p
- hsa-miR-338-3p
- hsa-miR-16-1-3p
- hsa-miR-760
- hsa-miR-424-5p

microRNA set: MAN2A2
